Phenotype: epididymal cyst
Species: Mus musculus
Database: Mouse Genome Informatics, Mammalian Phenotype annotations of single-gene genotypes
Description: presence of one or more benign growths in the elongated structure connected to the posterior surface of the testis that transports, stores, and matures spermatozoa between testis and vas deferens
Identifier: MP:0003595
Synonyms: cystic epididymis; epididymal cysts; epididymis cyst; epididymis cysts
Parent terms: is a abnormal epididymis morphology; is a abnormal cyst

Genes whose perturbation gives this phenotype (4):
- Coro1c (coronin, actin binding protein 1C): Coro1c<tm1a(KOMP)Wtsi>/Coro1c<tm1a(KOMP)Wtsi>
- Lgr4 (leucine-rich repeat-containing G protein-coupled receptor 4): Lgr4<Gt(pGT0TMpfs)1Wcs>/Lgr4<Gt(pGT0TMpfs)1Wcs> PMID:16406039
- Kifbp (kinesin family binding protein): Kifbp<tm1a(KOMP)Wtsi>/Kifbp<tm1a(KOMP)Wtsi>
- Fgf10 (fibroblast growth factor 10): Fgf10<tm1Wss>/Fgf10<tm1Wss> PMID:12941620
